# negative regulation of mRNA splicing, via spliceosome (GO:0048025)

Organism: Mus musculus
Source: miEAA, GO Annotations indirect mature

microRNAs (29):
- mmu-miR-1197-3p
- mmu-miR-124-3p
- mmu-miR-129-1-3p
- mmu-miR-129-2-3p
- mmu-miR-136-5p
- mmu-miR-15a-5p
- mmu-miR-181a-5p
- mmu-miR-190a-5p
- mmu-miR-1927
- mmu-miR-199b-3p
- mmu-miR-24-3p
- mmu-miR-3097-3p
- mmu-miR-3098-3p
- mmu-miR-30e-5p
- mmu-miR-3103-3p
- mmu-miR-3470b
- mmu-miR-3473c
- mmu-miR-3473d
- mmu-miR-362-5p
- mmu-miR-375-3p
- mmu-miR-509-5p
- mmu-miR-541-5p
- mmu-miR-544-5p
- mmu-miR-665-3p
- mmu-miR-674-5p
- mmu-miR-683
- mmu-miR-706
- mmu-miR-717
- mmu-miR-804
